# BC026590

Organism: Mus musculus
Source: miEAA, miRTarBase mature

microRNAs (2):
mmu-miR-362-5p mmu-miR-149-5p
